Organism: Caenorhabditis elegans
Source: TransmiR v3, ChIP-seq

Level 1: binding at a predicted promoter (1):
- cel-mir-249

Transcription factor: cec-7 (Chromo domain-containing protein)
